proteasome storage granule
Danio rerio, Gene Ontology annotations

An aggregation of proteasome core protease (CP) and regulatory particle (RP) complexes that localizes in the cytoplasm as dot-like structures when cells are in a quiescent state.

Identifier: GO:0034515
Parent terms: is a intracellular membraneless organelle; part of cytoplasm
Aspect: cellular component
Evidence codes: IBA biological aspect of ancestor

Genes annotated directly (1):
- psmd1 (proteasome 26S subunit, non-ATPase 1): is active in, IBA
